adenosine deaminase deficiency
Xenopus tropicalis, Alliance of Genome Resources disease annotations

A severe combined immunodeficiency that is caused by a defective enzyme, adenosine deaminase (ADA), necessary for the breakdown of purines. Lack of ADA causes accumulation of dATP.

Identifier: DOID:5810
Synonyms: ADA; ADA deficiency; ADA-SCID; adenosine deaminase deficient severe combined immunodeficiency; adenosine deaminase-deficient severe combined immunodeficiency disease; agammaglobulinemia, Swiss type
Parent terms: is a agammaglobulinemia; is a severe combined immunodeficiency; is a purine-pyrimidine metabolic disorder
Evidence codes: IEA electronic annotation

Associated genes (2):
- ada (adenosine deaminase): implicated via orthology, IEA based on ADA (Hsa), Ada (Mmu)
- ada.2 (adenosine deaminase, gene 2): implicated via orthology, IEA based on ADA (Hsa), Ada (Mmu)
